Organism: Xenopus laevis
Source: Gene Ontology annotations
Aspect: molecular function
Evidence codes: IEA electronic annotation

Genes annotated directly (1):
- decr2.L: enables, IEA

GO term: 2,4-dienoyl-CoA reductase (NADPH) activity
Catalysis of the reactions: a 4,5-saturated-(2E)-enoyl-CoA + NADP+ = a (2E,4E)-dienoyl-CoA + H+ + NADPH, and a (2E,4Z)-dienoyl-CoA + H+ + NADPH = a 4,5-saturated-(2E)-enoyl-CoA + NADP+.
Identifier: GO:0008670
Parent terms: is a oxidoreductase activity, acting on the CH-CH group of donors, NAD or NADP as acceptor
